Micrurus tschudii: curated Gene Ontology annotations
Source: UniProt-GOA
Evidence codes: IDA direct assay

extracellular region (cellular component, GO:0005576)
- C0HLK3 (Three-finger toxin Tschuditoxin-I): located in, IDA PMID:31211957

toxin activity (molecular function, GO:0090729)
- C0HLK3: enables, IDA PMID:31211957
